Organism: Homo sapiens
Source: miEAA, NPInter mature

microRNAs (1):
hsa-miR-30e-3p

microRNA set: PPP2R2B
